Organism: Homo sapiens
Source: ChEA3 tissue library, prostate
Content: genes co-expressed with the factor in samples of this tissue

Co-expressed genes (300):
RPTOR, RNF166, PPP1R9B, GLI4, INTS1, WDR81, ZNF316, ZNF865, JRK, PRR12, FBRSL1, HCFC1, PLEC, ZC3H3, BAHD1, CNOT3, OPLAH, NEURL4, NPLOC4, SCAF1, DNM2, PCNX3, CSPG4P11, SLC38A12, CPSF1,
UBE2O, RTEL1, ATXN2L, PRRC2A, SLC45A4, CEP250, EHMT2, FOXK2, ZNRF2P2, RAB1B, RAVER1, PKN1, E2F4, SETD1A, NUP62, PPP6R1, HGS, ZNF71, PIEZO1, POM121, MAP3K11, ZC3H4, FADD, ZFAT, ZNF628,
KLC2, PRPF31, RTEL1-TNFRSF6B, SART1, NCOR2, VPS9D1, DIPK1B, RHOF, FAM86DP, GTF2IP13, PXN, ATP13A1, PPP1R16A, AP2A1, KRT18P4, GNA12, CUL9, SKIC2, CHMP6, AC243587.1, HMGN2P5, HGH1, RIOX1, PCNT, CC2D1A,
EDC4, TYK2, DHX37, XYLT2, SBF1, KHSRP, ZNF746, EPN1, REXO1, RP11-274B21.3, ZNF205, ZSWIM9, ZNF629, BTBD2, MPRIP, MTA1, PNPLA6, RHOBTB2, RANBP3, SPNS1, ATG2A, SLC38A10, PHRF1, AGAP3, RP11-384K6.6,
POMT1, TMEM200C, ZNF282, CICP16, GRAMD1A, CEP131, MYH9, MED15, RBM19, LZTR1, SCRIB, BRF1, AGAP5, EXOC7, BANP, ZNF579, KCNK15, GALNT2, PLA2G15, ZHX3, PCSK1N, MCM3AP, RNF26, PPP1R26, ABCB8,
CAPN15, TANGO2, FAM27E3, SLC4A2, SNX8, RAP1GAP2, SSPOP, ADGRE5, DOHH, SDHAP1, CCDC86, ACTG1P10, MICAL3, SLX4, SH3GL1, AP5Z1, CEP170B, EVI5L, IRAK1, PSMF1, TSNARE1, FHOD1, PRKACA, RIPOR1, CENPB,
ZNF777, PRKCSH, ZNF768, DLG5, RP11-307N16.6, TFE3, CDC37, GAPDHS, FAAP100, RP11-104G3.2, LOXL2, POM121L9P, ILF3, CAMTA2, MTCL1, ZNF512B, RPS6KB2, FAM86HP, AP000304.12, SBNO2, ERCC2, CTNS, FMNL1, SHARPIN, BCL9L,
TEPSIN, UPF1, KMT2B, CABLES2, NRSN2, UNK, VPS11, CTB-50L17.10, GFOD3P, MFSD12, ABCC10, NDST2, POM121C, DHX38, SGSH, CHRFAM7A, MMP24OS, TNRC18, NDOR1, AF011889.5, HMGXB3, ZBTB45, PI4KA, SMPD4, PPP2R3B,
FZR1, WDR24, RPH3AL, BRD3OS, FAM90A2P, TRIOBP, MAP1S, ELFN2, CFAP410, FBXO31, IKBKG, ARMC7, ARHGAP45, CTD-2666L21.2, ZNF839, TMEM184A, NF2, HSF1, RP11-43F13.1, ARIH2, TECPR2, FAM187A, VARS2, POLRMT, PDPR,
MAF1, CAD, GPSM1, ZNF787, FBP2, FAM86KP, CTBP1, CICP4, PRRC2B, DAGLA, RP11-17M15.2, CDC42EP1, CACTIN, TSPEAR, RP11-505K9.4, ZNF341, TRAPPC9, SPDYE6, ZC3H10, ZNF592, KRT8P47, MAP2K7, PACS2, ULK4P3, MAP3K10,
AP3D1, MC1R, FAM86C1P, RNF10, CTD-2575K13.6, ZNF74, OR2A1, KIF1C, ZC3H18, ZBTB32, ASXL1, RP11-392E22.9, GTF2F1, AC010642.2, MROH1, DOT1L, TUBGCP2, LRP5, NCLN, TMEM120B, AC093724.2, RP11-123K3.4, SHPK, SUV39H1, FAM86FP,
RP11-403F21.4, TAF1C, PYY2, ZBTB45P2, ABHD17A, KRABD3, BAG6, VAC14, RP11-392E22.5, NPRL3, FLNC, WIZ, GCN1, ZMIZ2, ZBED1, KDM8, PCBP2, AKT1S1, AGAP6, ZNF142, LIMK1, MMP25, NTSR1, CABIN1, VEPH1

Transcription factor: ZFP41 (ZFP41 zinc finger protein)
